Highly expressed in Endothelial cell internal thoracic
Mus musculus, miEAA, Cellular miRNAome Highly expressed mature

microRNAs (13):
mmu-miR-27a-3p, mmu-miR-100-5p, mmu-let-7f-5p, mmu-miR-99b-5p, mmu-miR-10b-5p, mmu-miR-126a-5p, mmu-miR-22-3p, mmu-miR-10a-5p, mmu-miR-21a-5p, mmu-miR-92a-3p, mmu-miR-30a-5p, mmu-let-7c-5p, mmu-miR-222-3p
